Rh isoimmunization
Homo sapiens, Alliance of Genome Resources disease annotations

Identifier: DOID:4175
Synonyms: maternal alloimmunization; pregnancy induced alloimmunization; Rh incompatibility affecting management of mother
Parent terms: is a blood group incompatibility; is a hematopoietic system disease
Evidence codes: IAGP association of genotype and phenotype

Associated genes (1):
- RHD (Rh blood group D antigen): implicated, IAGP
